# Vascular Endothelial Cell Permeability Activation

Organism: Homo sapiens
Source: Enrichr library Elsevier Pathway Collection
Set type: genes taking part in a curated pathway
Resource: http://www.transgene.ru/disease-pathways/

Genes (37):
- AKT1 (AKT serine/threonine kinase 1)
- BCAR1 (BCAR1 scaffold protein, Cas family member)
- CAMK2A (calcium/calmodulin dependent protein kinase II alpha)
- CDC42 (cell division cycle 42)
- CDH5 (cadherin 5)
- F2 (coagulation factor II, thrombin)
- GNAQ (G protein subunit alpha q)
- HRH1 (histamine receptor H1)
- IQGAP1 (IQ motif containing GTPase activating protein 1)
- ITGA2B (integrin subunit alpha 2b)
- ITGB3 (integrin subunit beta 3)
- ITPR1 (inositol 1,4,5-trisphosphate receptor type 1)
- KDR (kinase insert domain receptor)
- LIMK1 (LIM domain kinase 1)
- LIMK2 (LIM domain kinase 2)
- MYL9 (myosin light chain 9)
- MYLK (myosin light chain kinase)
- NFKBIA (NFKB inhibitor alpha)
- NOS3 (nitric oxide synthase 3)
- OCLN (occludin)
- PAK1 (p21 (RAC1) activated kinase 1)
- PDPK1 (3-phosphoinositide dependent protein kinase 1)
- PLCB1 (phospholipase C beta 1)
- PLCG1 (phospholipase C gamma 1)
- PTK2 (protein tyrosine kinase 2)
- PXN (paxillin)
- RAC1 (Rac family small GTPase 1)
- RAF1 (Raf-1 proto-oncogene, serine/threonine kinase)
- RASGRF1 (Ras protein specific guanine nucleotide releasing factor 1)
- RHOA (ras homolog family member A)
- ROCK1 (Rho associated coiled-coil containing protein kinase 1)
- SRC (SRC proto-oncogene, non-receptor tyrosine kinase)
- TJP1 (tight junction protein 1)
- TLN1 (talin 1)
- TNS1 (tensin 1)
- VAV1 (vav guanine nucleotide exchange factor 1)
- VEGFA (vascular endothelial growth factor A)
